Yersinia ruckeri ATCC 29473: curated Gene Ontology annotations
Source: UniProt-GOA
Evidence codes: EXP inferred from experiment; IDA direct assay; IMP mutant phenotype

negative regulation of embryonic development (biological process, GO:0045992)
- afp18 (Toxin Afp18): involved in, IMP PMID:26190758

symbiont-mediated perturbation of host Rho small GTPase signal transduction (biological process, GO:0044083)
- afp18: involved in, IDA PMID:26190758

protein N-acetylglucosaminyltransferase activity (molecular function, GO:0016262)
- afp18: enables, IDA PMID:26190758

toxin activity (molecular function, GO:0090729)
- afp18: enables, IMP PMID:26190758

host cell plasma membrane (cellular component, GO:0020002)
- afp18: located in, EXP PMID:26190758
